PMC8452540-mmc2.xlsx-Table S3-Table S3 Differentially Expressed Genes Resulting From Pairwise Comparisons Of Samples Derived From Cells With Different HNF1B Genotypes HNF1B
Homo sapiens, Enrichr library Rummagene transcription factors

Study: PMC8452540
Set type: gene sets mined from supplementary tables of open-access papers
Resource: https://rummagene.com/

Genes (54):
AFP, AGMAT, AKR1D1, APOM, ARHGEF28, ASGR2, CUBN, CYS1, DPEP1, DPYS, EID3, EPAS1, FABP1, FGB, FRMD4A, FTCD, GJB1, GLIS3, HABP2, HMGCS2, HOGA1, LGALS2, LGALS3, LIPC, MYOM2,
NDRG1, PAH, PDZK1, PDZK1P1, PGBD5, POMC, PRODH2, RBP4, SERPINA1, SLC15A4, SLC39A5, SLC44A4, SLITRK6, SPON2, STEAP1, STEAP1B, UGT2B10, UGT2B11, UGT2B15, UGT2B17, UGT2B28, UGT2B4, UGT2B7, ZNF382, ZNF486,
ZNF506, ZNF679, ZNF722, ZNF735
